microRNA set: SKA2
Species: Homo sapiens
Database: miEAA, NPInter mature

microRNAs (5):
- hsa-miR-136-3p
- hsa-miR-181b-3p
- hsa-miR-205-5p
- hsa-miR-4262
- hsa-miR-489-3p
